Factor: LCORL (ligand dependent nuclear receptor corepressor like)
Species: Homo sapiens
Database: GTRD 20.06
Method: at least one ChIP-seq meta-cluster of the factor in the promoter, -1000 to +100 bp from the transcription start site

Bound genes (512):
EEF1D, ATP2B4, PSMD1, SDHAF2, ENSG00000230647, FAM107B, TMA16, U91324.1, EFHB, IL1RN, MIS12, KAT5, DIS3L, TLK2, ARSF, TTC3, SH2D4A, PLEKHB1, RBM41, METTL2B, RFFL, RN7SL743P, NUP155, FNIP2, KAT14,
BABAM1, PLBD2, KCTD1, DICER1, VWA7, AC007250.1, SPRED2, RNVU1-19, LINC01767, ALAS1, CAMK2N1, HSPB1, SEH1L, SFSWAP, CCAR2, DNAAF10, RBPMS-AS1, ENSG00000225650, PROX2, CCAR1, NFIL3, HERC5, AL583810.1, MYL12-AS1, ERBB3,
DICER1-AS1, BAX, CEPT1, CAPN10-DT, SMG8, AL450468.2, TENT2, ENSG00000246250, GCHFR, TBC1D10B, TAF1, DCDC2, FBXO44, KLHDC3, CCT2, SLC7A7, ZNF12, SLC22A9, NCOR2, MIR5589, UBE2Q1, RXRB, RGS20, LYSMD3, PTRH1,
MTMR9, PROZ, ROCK2, GABARAP, SNRPB, SYT12, FEM1A, ENSG00000259132, BPHL, ZNF530, RPL37A, ENSG00000242154, RMI2, TYW3, PSME3IP1, TRAF2, DERL2, SLCO4A1, MBNL3, ENSG00000257976, ENSG00000255585, OXA1L-DT, CNGB1, AP001363.2, RASA2,
ALKBH3, UBE2B, SSBP1, RIMOC1, ENSG00000224093, EMC2, SLC33A1, AC023158.2, ATAD2, LCNL1, TK1, LCA5, EXOSC5, CBX4, GNB5, ATP5MC1, TSLIG3B, ZNF280A, HNMT, TRDMT1, ST3GAL2, RPF1, ENSG00000233825, ENSG00000237663, FNDC3A,
AC008760.2, AC006157.1, PCAT19, AHNAK, GOSR2, PICALM, ZBTB38, PIM1, CA1, MPP2, ENSG00000252192, STKLD1, RCL1, ENO3, TPRKB, MYCBP2, CLASP1, HPN, FCER2, AC008572.1, IRX3, NGEF, BCAN-AS2, MYL12B, CANT1,
F12, PPP1R9A, ENSG00000264545, DIS3L-AS1, HOXC5, MIR4276, RN7SL387P, CAPN10, SLC16A5, MYL11, ILF3, PPARD, DVL2, UBA5, APP, ALDOC, RNU11, MRPL46, HYAL3, FGA, GTPBP2, ZNF175, DCHS2, RBM15, C2,
DCAF13, MIR99AHG, QTRT2, MRPL52, TTC4, AJUBA, MRPL27, PGGT1B, IGF1R, DHPS, FAAP20, RNY4P10, AC009097.4, MAPKAPK3, RPL26P8, ACTN1-DT, HECTD1, PKM, METTL2A, CCDC59, HPDL, ENSG00000213735, HMG20A, PNKD, SLC25A32,
RPS6KC1, CHMP4A, HACL2, AMPD2, ARID4A, ENSG00000226853, ENSG00000258457, ATP8B3, PSMB5, FN1, ADAR, ZNF721, ENSG00000228175, ENSG00000232743, TM9SF4, SOAT1, GNB2, FAM86FP, LZTFL1, AC005523.1, SNRPB2, MTAP, WEE2-AS1, PTDSS2, PGAP1,
HPCAL1, BAZ2A, ENSG00000230530, GPR155, ACTMAP, ENSG00000230695, AHR, SRSF5, PSMB6, MDH1, ENSG00000197182, PRRC2B, ENSG00000283321, PPFIBP2, PRPSAP2, YBX3, WDPCP, ARVCF, NAA80, MEF2A, ARNT, ENSG00000230434, GPR35, LINC01426, CREBZF,
ENSG00000254692, NCAPH, SPACA7, PSMA3-AS1, LGALS1, AL360012.1, SAA4, SLC5A5, ENSG00000256637, SPRED1, TFG, LINC00857, KLHL12, CLTA, CNDP2, INHBE, MASP1, CRYZ, HIF1AN, RNU6-599P, CHST4, ITM2C, CYP20A1, DGCR8, SACM1L,
RIPOR1, LYZ, LOC101927609, LOC158434, PDGFRB, KPNA1, PDLIM1, ABCC11, ENSG00000280429, Z93930.2, AIDA, RSPRY1, MOK, HPF1, ARHGEF10L, RPL37A-DT, SLCO2B1, CTSB, DNAJC16, AC083900.1, MBTPS2, ENSG00000244255, ENSG00000273345, UTRN, ZNF419,
RNU6-391P, RPRD1B, TNPO2, EIF2D, SLC45A4, TFCP2, ACAA1, PLD3, USP47, CMTM8, ENSG00000279522, SLC13A3, SRPK1, CPAP, AC114401.1, FMO1, B3GNT2, SNRPA, SNTB1-AS2, ENSG00000262633, NDRG2, GLA, HOXD11, C19orf48P, BCKDHA,
UBE2Q1-AS1, LOC100289091, EPC1-AS1, SMG7-AS1, HGD, ENSG00000197670, IFI44L, RNU7-13P, CEP112, CHN2, ACSL6, ENSG00000268107, RIN1, DRC9, PPARGC1A, AC068675.1, C19orf47, PIPOX, LOC101929408, PEAK1, NT5DC3, RAB26, PNO1, CNOT10, SLC44A1,
FGD4, MSL1, SH3RF1, SOX6, AC079352.1, USP54, CYP4F3, ENSG00000267148, IQGAP2, HSP90AB1, ATOSB, FAM221A, SHLD1, WDR36, TMEM33, RORC, EME1, LINC00330, VCP, ZNF689, OSBPL9, TTC22, ADH4, ABCA11P, RC3H2,
MEA1, CDKL3, CYP4F12, RACGAP1, VPS72, SMG6, HPR, ENSG00000271714, TMPRSS6, ILF3-DT, ENSG00000269307, ST14, ERGIC2, SCAP, GABRE, TSPAN4, NR2F1, GRK6, CLDN19, SERPINA11, CFI, PDK4, ZNF695, CCDC191, FGF1,
ENSG00000261886, LINC02363, RBM15-AS1, ENSG00000241990, AC016831.1, ENSG00000233780, AMACR, MRPL17, CAMK1, CPSF7, HMGN3, RAB5A, RNA5SP349, SLCO4A1-AS1, HNRNPH2, USF1, ISLR2, ZNF827, ENSG00000280151, SLC7A2, OS9, ENSG00000256591, TMEM18-DT, AL034428.1, OXA1L,
EIF3H, API5, TTPAL, TADA1, PRKCE, CD5, ETDC, EML1, ENSG00000257800, SCD, ENSG00000229015, RPL35A, CLCN5, RN7SKP106, LOC100506235, MTX3, ENSG00000229143, SNRPD3, ENSG00000253196, AHSG, LINC00486, GRAMD2B, CDC27, AL392172.1, RPL21P130,
FAXDC2, METTL25, STN1, PHLDB1, TMEM123, RIC1, RNU4ATAC, ZFY, ACTN1, CUL5, SALL1, RASSF4, FRAS1, FRMD4B, NDEL1, B4GALT3, PCBP2, ENSG00000260887, RPS6P8, ENSG00000231188, TAF2, NSD2, CASP9, AC008440.3, FGD2,
KLHL9, MBLAC1, BROX, CLPX, NFIC, KCNJ11, LINC00216, CPD, UBLCP1, POR, UGT2B4, RAPGEF6, GUCD1, AP2A2, NFIA, CBFA2T2, COX16, MIR4673, TMCC1, ZNF326, PDK2, FAM20B, RAB37, TMEM18, MLXIPL,
SMG7, FUT5, KDSR, CIITA, THBS4, PLEKHM1, PIGP, CLCNKB, DOCK7, ENSG00000272525, TNS1, NCOA7
